Organism: Homo sapiens
Source: Enrichr library BioPlex 2017
Set type: proteins that physically interact with the named protein or belong to its complex
Resource: http://bioplex.hms.harvard.edu/

Genes (16):
ARK2N CRTAP FTO IKBIP KBTBD6 KBTBD7 MACF1 MOCS3 NDUFAF7 P3H1 P3H2 P3H4 PRKAR2B SUPT16H UBN2 XPC

Gene list: ALX3
